Organism: Homo sapiens
Source: Enrichr library GO Biological Process 2026
Set type: genes annotated to a Gene Ontology biological process
Resource: http://www.geneontology.org/

Genes (9):
CTNS, SLC1A1, SLC1A4, SLC3A1, SLC3A2, SLC43A2, SLC7A11, SLC7A5, SLC7A9

Set: Sulfur Amino Acid Transport (GO:0000101)
